# PMC3921136-CIN-13-2014-021-s001.pdf-226-ZNF318 ZNF318

Organism: Homo sapiens
Source: Enrichr library Rummagene transcription factors
Set type: gene sets mined from supplementary tables of open-access papers
Resource: https://rummagene.com/

Genes (49):
ZNF324 ZNF408 ZNF354B ZNF319 ZNF385B ZNF383 ZNF324B ZNF346 ZNF493 ZNF423 ZNF335 ZNF365 ZNF329 ZNF397 ZNF347 ZNF367 ZNF426 ZNF385A ZNF384 ZNF362 ZNF410 ZNF665 ZNF35 ZNF333 ZNF326
ZNF358 ZNF394 ZNF136 ZNF395 ZNF414 ZNF436 ZNF354C ZSCAN30 ZNF341 ZNF407 ZNF398 ZFHX2 ZNF880 ZNF366 ZNF418 ZNF438 ZNF32 ZNF354A ZNF334 ZNF382 ZNF420 NOAZFP ZNF600 ZNF160

Study: PMC3921136
